Organism: Homo sapiens
Source: miEAA, miRTarBase mature

microRNAs (35):
- hsa-miR-6807-5p
- hsa-miR-155-5p
- hsa-miR-4762-3p
- hsa-miR-149-3p
- hsa-miR-1-3p
- hsa-miR-3714
- hsa-miR-1225-3p
- hsa-miR-6785-5p
- hsa-miR-3689c
- hsa-miR-10a-3p
- hsa-miR-605-3p
- hsa-miR-6780a-5p
- hsa-miR-6778-5p
- hsa-miR-1252-5p
- hsa-miR-514a-3p
- hsa-miR-3689a-3p
- hsa-miR-6799-5p
- hsa-miR-6511a-5p
- hsa-miR-150-3p
- hsa-miR-1273h-5p
- hsa-miR-1910-3p
- hsa-miR-5589-3p
- hsa-miR-7106-5p
- hsa-miR-4728-5p
- hsa-miR-3689b-3p
- hsa-miR-1233-5p
- hsa-miR-514b-3p
- hsa-miR-6883-5p
- hsa-miR-532-5p
- hsa-miR-6779-5p
- hsa-miR-2467-3p
- hsa-miR-5683
- hsa-miR-1233-3p
- hsa-miR-30b-3p
- hsa-miR-6894-5p

microRNA set: GCFC2
